# negative regulation of protein localization to lysosome

Organism: Mus musculus
Source: Gene Ontology annotations
Aspect: biological process
Evidence codes: IEA electronic annotation; ISO sequence orthology; ISS sequence or structural similarity

Any process that stops, prevents or reduces the frequency, rate or extent of protein localization to lysosome.

Genes annotated directly (2):
- Akt1 (Akt serine/threonine kinase 1): involved in, ISS; IEA; ISO
- Rock2 (Rho-associated coiled-coil containing protein kinase 2): involved in, ISO

Identifier: GO:0150033
Parent terms: is a regulation of protein localization to lysosome; is a negative regulation of protein localization
Regulates: negatively regulates protein localization to lysosome
